mmu-miR-7031-5p
Mus musculus, DIANA-TarBase v9

Targets supported by HITS-CLIP (2):
- Ap3d1 (adaptor-related protein complex 3, delta 1 subunit)
- Hnrnpdl (heterogeneous nuclear ribonucleoprotein D-like)
